Organism: Danio rerio
Source: Alliance of Genome Resources disease annotations
Evidence codes: IEA electronic annotation

Associated genes (3):
- trpm4b.2 (transient receptor potential cation channel, subfamily M, member 4b, transient receptor potential cation channel, subfamily M, member 4b, tandem duplicate 2): implicated via orthology, IEA based on TRPM4 (Hsa)
- trpm4a (transient receptor potential cation channel, subfamily M, member 4a): implicated via orthology, IEA based on TRPM4 (Hsa)
- trpm4b.1 (transient receptor potential cation channel, subfamily M, member 4b, tandem duplicate 1): implicated via orthology, IEA based on TRPM4 (Hsa)

Disease: progressive familial heart block type IB
A progressive familial heart block characterized by that has material basis in heterozygous mutation in the TRPM4 gene on chromosome 19q13.
Identifier: DOID:0111076
Synonyms: PFHB1B; PFHBIB; progressive familial heart block type 1B
Parent terms: is a autosomal dominant disease; is a Progressive Familial Heart Block Type I
